Organism: Homo sapiens
Source: Harmonizome dataset GO Biological Process Annotations 2023
Set type: biological process
Association: gene-biological process associations from curated gene annotations
Measurement: association by literature curation

Genes (7):
- AFF3 (ALF transcription elongation factor 3)
- OXSR1 (oxidative stress responsive kinase 1)
- WNT7A (Wnt family member 7A)
- TBX4 (T-box transcription factor 4)
- TFAP2B (transcription factor AP-2 beta)
- OSR2 (odd-skipped related transciption factor 2)
- RARG (retinoic acid receptor gamma)

Gene set: hindlimb morphogenesis
The process in which the anatomical structures of the hindlimb are generated and organized. (Gene Ontology, GO_0035137)
Link: http://amigo.geneontology.org/amigo/term/GO_0035137
